PMC5290741 F5
Homo sapiens, Enrichr library PFOCR Pathways 2023

Study: PMC5290741
Set type: genes read from a pathway figure of a published paper
Resource: https://pfocr.wikipathways.org/

Genes (9):
AKT3, MTOR, MYD88, PTEN, RHEB, TLR1, TLR2, TSC1, TSC2
